Organism: Homo sapiens
Source: Rat Genome Database disease ontology annotations
Evidence codes: IAGP association of genotype and phenotype

Genes annotated directly (1):
- IRF2BP2 (interferon regulatory factor 2 binding protein 2): IAGP from ClinVar; IAGP from OMIM; IAGP from ClinVar PMID:25741868; 1 more

Disease: common variable immunodeficiency 14
A common variable immunodeficiency that has material basis in heterozygous mutation in the IRF2BP2 gene on chromosome 1q42.
Identifier: DOID:0081156
Synonyms: CVID14; IRF2BP2-RELATED CONDITION
Parent terms: is a autosomal dominant disease; is a common variable immunodeficiency
